# cytosolic ciliogenesis

Organism: Homo sapiens
Source: Gene Ontology annotations
Aspect: biological process
Evidence codes: IBA biological aspect of ancestor; IDA direct assay; IMP mutant phenotype; ISS sequence or structural similarity

The process in which an axoneme is exposed entirely or partially to the cytoplasm or by which the cytoplasmic portion is assembled or extended. Cytosolic ciliogenesis can occur following compartmentalized ciliogenesis, in which the cilium is formed within a compartment separated from the cytoplasm.

Genes annotated directly (5):
- IQCB1 (IQ motif containing B1): involved in, IDA PMID:28498859
- KIAA0753 (KIAA0753): involved in, IMP PMID:28220259
- RAB34 (RAB34, member RAS oncogene family): involved in, ISS
- USP9X (ubiquitin specific peptidase 9 X-linked): involved in, IDA PMID:28498859
- WDR44 (WD repeat domain 44): involved in, IMP PMID:31204173; IBA

Identifier: GO:0061824
Parent terms: is a cilium assembly
